Baz1a (bromodomain adjacent to zinc finger domain 1A)
Mus musculus, TransmiR v3, ChIP-seq

Level 1: binding at a predicted promoter (2):
mmu-mir-6236 mmu-mir-101c
